Gene list: L33 PANCREAS
Species: Homo sapiens
Database: Enrichr library Cancer Cell Line Encyclopedia
Set type: genes highly expressed in a cancer cell line relative to other lines
Resource: https://portals.broadinstitute.org/ccle/home

Genes (88):
- ADHFE1 (alcohol dehydrogenase iron containing 1)
- APCDD1 (APC down-regulated 1)
- AQP3 (aquaporin 3 (Gill blood group))
- AQP5 (aquaporin 5)
- AQP6 (aquaporin 6)
- ASIC1 (acid sensing ion channel subunit 1)
- BCAM (basal cell adhesion molecule (Lutheran blood group))
- BPIFA1 (BPI fold containing family A member 1)
- BPIFA2 (BPI fold containing family A member 2)
- BPIFB1 (BPI fold containing family B member 1)
- C1RL (complement C1r subcomponent like)
- C1RL-AS1 (C1RL antisense RNA 1)
- CALB1 (calbindin 1)
- CALCA (calcitonin related polypeptide alpha)
- CFAP300 (cilia and flagella associated protein 300)
- CGA (glycoprotein hormones, alpha polypeptide)
- CH25H (cholesterol 25-hydroxylase)
- CLDN10 (claudin 10)
- CT83 (cancer/testis antigen 83)
- CXCL5 (C-X-C motif chemokine ligand 5)
- CYP4X1 (cytochrome P450 family 4 subfamily X member 1)
- DEFB1 (defensin beta 1)
- DMBT1 (deleted in malignant brain tumors 1)
- EPB41L4A (erythrocyte membrane protein band 4.1 like 4A)
- ESRG (embryonic stem cell related)
- FAT2 (FAT atypical cadherin 2)
- FZD10 (frizzled class receptor 10)
- FZD10-AS1 (FZD10 antisense RNA 1)
- H19 (H19 imprinted maternally expressed transcript)
- IGFL1 (IGF like family member 1)
- IL18R1 (interleukin 18 receptor 1)
- KRT13 (keratin 13)
- KRT4 (keratin 4)
- KRT5 (keratin 5)
- KRT6C (keratin 6C)
- LAMB4 (laminin subunit beta 4)
- LEMD1 (LEM domain containing 1)
- LINC00473 (long independently transcribed non-coding RNA 473)
- LOC100506259
- LOC100652740
- LOC284576
- LOC727869
- MEOX1 (mesenchyme homeobox 1)
- MIR205 (microRNA 205)
- MIRLET7BHG (MIRLET7B and MIRLET7A3 host gene)
- MMP13 (matrix metallopeptidase 13)
- MPPED2 (metallophosphoesterase domain containing 2)
- MUC4 (mucin 4, cell surface associated)
- MUC5AC (mucin 5AC, oligomeric mucus/gel-forming)
- MUC5B (mucin 5B, oligomeric mucus/gel-forming)
- P2RY1 (purinergic receptor P2Y1)
- PDE3A (phosphodiesterase 3A)
- PDZD2 (PDZ domain containing 2)
- PGBD4 (piggyBac transposable element derived 4)
- PI3 (peptidase inhibitor 3)
- PRR34 (PRR34 long non-coding RNA)
- RARRES1 (retinoic acid receptor responder 1)
- RASSF10 (Ras association domain family member 10)
- RHOV (ras homolog family member V)
- RPRM (reprimo, TP53 dependent G2 arrest mediator homolog)
- SAGE1 (sarcoma antigen 1)
- SCGB1A1 (secretoglobin family 1A member 1)
- SERPINB13 (serpin family B member 13)
- SERPINB3 (serpin family B member 3)
- SERPINB4 (serpin family B member 4)
- SLC24A3 (solute carrier family 24 member 3)
- SLC39A2 (solute carrier family 39 member 2)
- SLC6A14 (solute carrier family 6 member 14)
- SLC7A2 (solute carrier family 7 member 2)
- SLCO1B1 (solute carrier organic anion transporter family member 1B1)
- SLCO1C1 (solute carrier organic anion transporter family member 1C1)
- SMOX (spermine oxidase)
- SOSTDC1 (sclerostin domain containing 1)
- SOX15 (SRY-box transcription factor 15)
- SP6 (Sp6 transcription factor)
- SPINK6 (serine peptidase inhibitor Kazal type 6)
- SPRR2A (small proline rich protein 2A)
- ST6GALNAC1 (ST6 N-acetylgalactosaminide alpha-2,6-sialyltransferase 1)
- STC1 (stanniocalcin 1)
- STEAP4 (STEAP4 metalloreductase)
- SUSD2 (sushi domain containing 2)
- TBX18 (T-box transcription factor 18)
- TDRD5 (tudor domain containing 5)
- TGM1 (transglutaminase 1)
- THSD4 (thrombospondin type 1 domain containing 4)
- TNFAIP2 (TNF alpha induced protein 2)
- VMO1 (vitelline membrane outer layer 1 homolog)
- ZNF473CR (ZNF473 cis regulating lncRNA)
